Organism: Homo sapiens
Source: Harmonizome dataset DISEASES Text-mining Gene-Disease Association Evidence Scores 2025
Set type: disease
Association: gene-disease associations from automated text-mining of biomedical literature
Measurement: association by text-mining

Genes (134):
- CYB5R3 (cytochrome b5 reductase 3)
- CYB5R5 (cytochrome b5 reductase 5 (putative))
- CYB5R4 (cytochrome b5 reductase 4)
- CYB5R2 (cytochrome b5 reductase 2)
- CYB5R1 (cytochrome b5 reductase 1)
- CYB5A (cytochrome b5 type A)
- G6PD (glucose-6-phosphate dehydrogenase)
- H6PD (hexose-6-phosphate dehydrogenase/glucose 1-dehydrogenase)
- CYB5B (cytochrome b5 type B)
- HP (haptoglobin)
- MB (myoglobin)
- BLVRB (biliverdin reductase B)
- MAOA (monoamine oxidase A)
- LY6G6D (lymphocyte antigen 6 family member G6D)
- HBB (hemoglobin subunit beta)
- ALB (albumin)
- XDH (xanthine dehydrogenase)
- NQO1 (NAD(P)H quinone dehydrogenase 1)
- CYCS (cytochrome c, somatic)
- GPT (glutamic--pyruvic transaminase)
- MAOB (monoamine oxidase B)
- GSR (glutathione-disulfide reductase)
- NOS3 (nitric oxide synthase 3)
- CYP2C9 (cytochrome P450 family 2 subfamily C member 9)
- HBG1 (hemoglobin subunit gamma 1)
- PPIG (peptidylprolyl isomerase G)
- COL17A1 (collagen type XVII alpha 1 chain)
- CYP2D6 (cytochrome P450 family 2 subfamily D member 6 (gene/pseudogene))
- RRM2B (ribonucleotide reductase regulatory TP53 inducible subunit M2B)
- HBG2 (hemoglobin subunit gamma 2)
- TNF (tumor necrosis factor)
- PDE5A (phosphodiesterase 5A)
- CYGB (cytoglobin)
- IL6 (interleukin 6)
- F2 (coagulation factor II, thrombin)
- EPO (erythropoietin)
- CYP1A2 (cytochrome P450 family 1 subfamily A member 2)
- ACE2 (angiotensin converting enzyme 2)
- CYP2C19 (cytochrome P450 family 2 subfamily C member 19)
- BCHE (butyrylcholinesterase)
- HBA2 (hemoglobin subunit alpha 2)
- CYP3A4 (cytochrome P450 family 3 subfamily A member 4)
- PHC3 (polyhomeotic homolog 3)
- NGB (neuroglobin)
- IL1B (interleukin 1 beta)
- BPGM (bisphosphoglycerate mutase)
- DST (dystonin)
- CYP2E1 (cytochrome P450 family 2 subfamily E member 1)
- GPX2 (glutathione peroxidase 2)
- GPX7 (glutathione peroxidase 7)
- TPMT (thiopurine S-methyltransferase)
- GPX6 (glutathione peroxidase 6)
- GPX5 (glutathione peroxidase 5)
- GPX8 (glutathione peroxidase 8 (putative))
- HBA1 (hemoglobin subunit alpha 1)
- ESCO1 (establishment of sister chromatid cohesion N-acetyltransferase 1)
- GPX3 (glutathione peroxidase 3)
- CRP (C-reactive protein)
- ESCO2 (establishment of sister chromatid cohesion N-acetyltransferase 2)
- NAT2 (N-acetyltransferase 2)
- NOS1 (nitric oxide synthase 1)
- NDUFAF3 (NADH:ubiquinone oxidoreductase complex assembly factor 3)
- NOC2L (NOC2 like nucleolar associated transcriptional repressor)
- CYP2B6 (cytochrome P450 family 2 subfamily B member 6)
- INS (insulin)
- CYP17A1 (cytochrome P450 family 17 subfamily A member 1)
- HBE1 (hemoglobin subunit epsilon 1)
- ATP12A (ATPase H+/K+ transporting non-gastric alpha2 subunit)
- ATP4A (ATPase H+/K+ transporting subunit alpha)
- DHFR (dihydrofolate reductase)
- CXCL8 (C-X-C motif chemokine ligand 8)
- GPKOW (G-patch domain and KOW motifs)
- DHFR2 (dihydrofolate reductase 2)
- AADAC (arylacetamide deacetylase)
- UGT1A6 (UDP glucuronosyltransferase family 1 member A6)
- HMOX1 (heme oxygenase 1)
- ACE (angiotensin I converting enzyme)
- CLIP4 (CAP-Gly domain containing linker protein family member 4)
- GPT2 (glutamic--pyruvic transaminase 2)
- PARP1 (poly(ADP-ribose) polymerase 1)
- IL1A (interleukin 1 alpha)
- UGT1A1 (UDP glucuronosyltransferase family 1 member A1)
- UGT1A4 (UDP glucuronosyltransferase family 1 member A4)
- F3 (coagulation factor III, tissue factor)
- DIPK1C (divergent protein kinase domain 1C)
- EPOR (erythropoietin receptor)
- TNFRSF11A (TNF receptor superfamily member 11a)
- SLC17A5 (solute carrier family 17 member 5)
- UGT1A10 (UDP glucuronosyltransferase family 1 member A10)
- UGT1A7 (UDP glucuronosyltransferase family 1 member A7)
- EDN1 (endothelin 1)
- TXN (thioredoxin)
- CD4 (CD4 molecule)
- UGT1A8 (UDP glucuronosyltransferase family 1 member A8)
- MPO (myeloperoxidase)
- NUDT15 (nudix hydrolase 15)
- PIK3C2A (phosphatidylinositol-4-phosphate 3-kinase catalytic subunit type 2 alpha)
- HBD (hemoglobin subunit delta)
- HPCAL4 (hippocalcin like 4)
- POR (cytochrome p450 oxidoreductase)
- IFNG (interferon gamma)
- SERF1A (small EDRK-rich factor 1A)
- ENY2 (ENY2 transcription and export complex 2 subunit)
- REN (renin)
- AGT (angiotensinogen)
- CASP3 (caspase 3)
- NOS2 (nitric oxide synthase 2)
- EPAS1 (endothelial PAS domain protein 1)
- TP53 (tumor protein p53)
- RRM2 (ribonucleotide reductase regulatory subunit M2)
- ABHD10 (abhydrolase domain containing 10, depalmitoylase)
- SLC35A2 (solute carrier family 35 member A2)
- UFC1 (ubiquitin-fold modifier conjugating enzyme 1)
- EGLN1 (egl-9 family hypoxia inducible factor 1)
- SQOR (sulfide quinone oxidoreductase)
- WEE2 (WEE2 oocyte meiosis inhibiting kinase)
- ALDH7A1 (aldehyde dehydrogenase 7 family member A1)
- CKM (creatine kinase, M-type)
- TMPRSS2 (transmembrane serine protease 2)
- IL10 (interleukin 10)
- NFE2L2 (NFE2 like bZIP transcription factor 2)
- RRM1 (ribonucleotide reductase catalytic subunit M1)
- CKB (creatine kinase B)
- HSD3B2 (hydroxy-delta-5-steroid dehydrogenase, 3 beta- and steroid delta-isomerase 2)
- KEAP1 (kelch like ECH associated protein 1)
- ZNF407 (zinc finger protein 407)
- GGT7 (gamma-glutamyltransferase 7)
- CKMT2 (creatine kinase, mitochondrial 2)
- CKMT1B (creatine kinase, mitochondrial 1B)
- AOX1 (aldehyde oxidase 1)
- C11orf58 (chromosome 11 open reading frame 58)
- SHB (SH2 domain containing adaptor protein B)
- MYH14 (myosin heavy chain 14)
- PDF (peptide deformylase, mitochondrial)

Set: Methemoglobinemia
